rheumatic fever
Homo sapiens, Harmonizome dataset GAD Gene-Disease Associations

Set type: disease
Association: gene-disease associations curated from genetic association studies
Measurement: genetic association by data aggregation from genome-wide association and other genetic association studies

Genes (7):
HLA-DQB1 FCGR2A HLA-DRB1 FCGR3B TLR2 TNF HLA-DQA1
